protein-DNA covalent cross-linking repair
Escherichia coli K-12, Gene Ontology annotations

The removal of covalent cross-link between DNA and a protein.

Identifier: GO:0106300
Synonyms: resolution of protein-DNA covalent cross-linking
Parent terms: is a DNA repair
Aspect: biological process
Evidence codes: IBA biological aspect of ancestor; IEA electronic annotation

Genes annotated directly (1):
- yedK (genome maintenance protein): involved in, IEA; IBA
